Organism: Bos taurus
Source: Gene Ontology annotations
Aspect: biological process
Evidence codes: IBA biological aspect of ancestor; IDA direct assay; IEA electronic annotation; IMP mutant phenotype; ISS sequence or structural similarity

Genes annotated directly (10):
- CARTPT (CART prepropeptide): involved in, IEA; ISS; IBA
- CGA (glycoprotein hormones, alpha polypeptide): involved in, ISS; IBA
- GNG2 (G protein subunit gamma 2): acts upstream of or within, IDA PMID:2122451 | involved in, IEA; IBA
- GPR171: involved in, IEA; ISS; IBA
- GPR183: involved in, IEA; ISS; IBA
- GRK2: involved in, ISS; IBA
- HRH1 (histamine receptor H1): involved in, IMP PMID:1722337; IEA
- NPB (neuropeptide B): involved in, IBA; IEA
- RAPGEF2 (Rap guanine nucleotide exchange factor 2): involved in, ISS
- RIC8A (RIC8 guanine nucleotide exchange factor A): involved in, ISS; IBA

Genes annotated directly: involved in, IBA (14):
- GAST (gastrin)
- GNB1 (G protein subunit beta 1)
- GNB2 (G protein subunit beta 2)
- GNB3 (G protein subunit beta 3)
- GPHB5 (glycoprotein hormone subunit beta 5)
- GRK3
- PLCB1 (phospholipase C beta 1)
- PREX1 (phosphatidylinositol-3,4,5-trisphosphate dependent Rac exchange factor 1)
- PREX2 (phosphatidylinositol-3,4,5-trisphosphate dependent Rac exchange factor 2)
- PRLH (prolactin releasing hormone)
- RGS7BP (regulator of G protein signaling 7 binding protein)
- RGS9BP (regulator of G protein signaling 9 binding protein)
- TAFA5 (TAFA chemokine like family member 5)
- TSHB (thyroid stimulating hormone subunit beta)

Genes annotated directly: involved in, IEA (1185):
OR2AV2 A0AAA9SXU0 OR10AK7 OR5W2D A0AAA9SCJ5 OR9S3 OR9S36 OR4C1I OR52N2H OR51D1 OR52A1H APOA1 ADRA2B OR10AG63 OR9S23B OR8S24 OR1AF1 CXCR2 ADORA2B F1MCQ2 F1MGD9 OR52D3 A0ACM8Q9A2 OR10AG64 OR9K2
RGS9 LOC104968964 OR51P1B A0A3Q1LU72 OR51E2 GNA11 OR1AF3 OR4A47AC A0ABI0NR55 OR2B6 A0A3Q1MSC3 OR6C7F OR7A153 NPY5R GNAT1 ADGRL2 ADGRL4 CCR4 OR4L1 OR6C22 LGR6 OR1D3B OR2AZ3B OR6K5 OR6Y1
OR6C266 TAS2R39 OR6F1 LTB4R GRM4 OR1E2 GPRC5D CNGB1 CALCR OR7E199 OR10J3 OR52N1 OR4N4 OR4N2 OR2B7C OR4D1 OR10C1 PTGER2 OR52I1 OR7D2 OR52A5 OR51A8B OR10AL43 OR52U1 OR6C1N
OR4K6 GPR35 NPY GABBR1 HTR1A OR2V1 OR52D1 OR1F1 OR7G49 OR7A121 OR5C1 OR1S7 OR1J32 OR11H12 LPAR4 OR6C282 OR6C75 OR13C1 XCR1 LOC529196 OR2J3D OR4K55B LPAR3 OR51S1B OR4K35
OR6C267 OR7A110 GPR20 OPN4 OR7A97 OR9G1 ADRB2 OR52S24 OR2O2 OR2M4 TAS1R2 OR2W4 OR10H1 OR2W3D OR10R3 OR7E182 OR2A61 A0ABI0NL18 A0ABI0NPD7 OR7A103 OR4D2E OR4M1 GPR15LG OR2AV14 OR10G1
OR1G4 GPR179 GPR132 CXCR4 OR10T1 ADRA2C OR7A114 OR10AH1 OR2AT2 TRHR OR51F5 OR13C7B OR4D11B OR5W2C GNA12 OR1L13 OR5O1 A0AAA9RUM1 A0AAA9T1H1 OR51F23D PTGDR2 OR7A65 A0AAA9TDV9 OR5D79 OR10S1
ABCA1 OR5B2 OR1L8 OR10D5C BOSTAUV1R416 OR6Q1 OR4A2B A0AAA9SNT8 OR9K15 OR2A12 VIPR2 OR9A18 OR13A1 OR13E1 OR4D11 PTGER1 OR9G3 OR2AZ1 HTR2B OR6C8 OR52N5 OR10H1G OR4K3 OR2L2C HRH4
OR4K16P OR6N1 RXFP3 OR4P7 OR13C2C CCR10 OR10G9E OR2W2 A0AAA9T3F0 OR51A4 C3AR1 OR52Z12 OR13C3 ADGRF5 OR8B1AH OR6C33 G3MZB9 OR5H30 OR10A3G NPSR1 OR4D2G OR2D3 OR10G3 OR7A79 OR4F1
OR1J6 OR10H4N OR4L17 OR10K2 HTR1D A0AAA9SSJ5 OR2B2 OR2H19 TAS2R42 OR4F1C OR13P8 OR5AE3 LOC526989 OR4C185 OR52N4H A0AAA9SVX9 OR10A6 OR4C178 OR2AG1G OR4F72 OR7A117 OR5AK29 CCR8 OR2B3B NTSR1
OR6C74C OR52Z19 C5AR2 LGR4 CHRM1 CX3CR1 CCR6 OR10H4H ADGRL1 OR11G7 OR8S26 OR8B1AJ CCR2 OR11H7 OR13E12 S1PR3 OR2L13 OR11G2 OR52D1D OR7A100 OR10AA1 A0A3Q1MC31 GRM7 OR51H8 OR51H5
OR6B2 CCRL2 A0AAA9SAI6 HRH3 MC4R OR7G48 OR8H15 OR52N5B OR13C7J OR9M1D OR51A5 OR4G21 OR10Z1 OR10A3I OR51AG1 OR7E188 OR4L18 OR51L16 OR10J2 LOC107133172 LOC785858 GPR161 GPR12 OR8S2 LGR5
OR5K8 OR51L15 OR7G45 OR7A129 MCHR2 LOC616658 OR51A24 OR2L2 FFAR2 CHRM5 OR8G3C OR5F2 OR51V1D PTH OR4D9D OR2AZ3 HTR4 PRLHR OR6K2 OR6C38 OR2BB12 OR14P2 OR4F14 OR10AK15 GPR27
OR6C7G SSTR3 OR9A4 OR4F14J OR13E10 OR6C63 OR56A3 OR52W1 OR5V2 OR6E1D OR4D6 CCR1 OR6Z3 OR2D37 OR6C74D OR10K1B OR8G3F OR52E8 OR11L1 OR52S24B OR7A82 A0A3Q1NEE9 HTR1E LPAR2 OR5AL2
GPR85 OR10D3 EDN1 OR12D2E OR51AB4 OR2AG1 OR5M9 OR51F5B OR6C4 OR1I3 MRGPRF OR6B3 SSTR2 OR1O9 OR52AC1 OR5K22 OR6B17 OR52H1 DGKQ HTR5A EDNRB ADGRA3 OR2F2 OR9M1 P2RY12
SSTR1 OR9K2J OR10K1C OR12D23 OR51S1 GNA15 G3N012 OR4N5 GPR17 OR51E1 OR7G44 OR2W3 OR56A1 OR51A8 OR5E1 VIPR1 TAAR8 CELSR2 OR52B4K CXCR5 OR4A47AA A0AAA9S4R5 A0AAA9RRH1 ADGRV1 OR4K2
OR10A3F OR5F2B OR13F1B OR8A1D OR7E201 C5AR1 OR1AK3 OR52A1G OR1L19 OR6E1 OR2T63 OR10R2 OR51G2 OR4E1 OR2T6 CRHR1 GRM5 GPR153 OR4G10 A0AAA9TQU2 GRM8 PLCE1 OR4Q3 RGS1 OR9E2
LPAR1 OR4S1 OR51F2 RGS17 OR4G8 OR13H1 MCHR1 OR14J12 GPR3 OR5B150 CCR9 OR8S25 OR4K54 OR52A1 OR10X1C OR2H10 OR1Q1 OR56A3H OR7A115 OR4C1N OR7A105 CCR5 OR13P16B PTGFR OR11G29
OR7A89 OR10A4 ADRA2A OR7A96 OR51A7 ADGRF4 OR1I1 OR2R3 OR7A80 LPAR6 OR8B1R OR5F2C OR4C188 OR51K7 LOC615853 HCRTR1 OR5K1 OR7A99 OR13C2E OR52E1B CNR1 OR1A1C OR6C74 OR4C1E GRM3
LPAR5 OR4F14I OR1A1D OR2BB11 MC1R OR11G2B OR51F16 OR12D2F OR9A7 OR8B1AI GNG10 LOC509830 OR52Z17 GPR157 F1MDY8 A0AAA9THQ3 GPR156 OR6C269 OR13P11 TACR2 OR6C17 OR2M16 OR2A65 OR52AB4 OR2A69
A0A3Q1LRA2 OR11A1 OR52E4 OR8B1AE AGTR1 OR7A10 KISS1R OR2AV10 OR2H20 GPR176 OR8U3 OR8G3B CALCRL GPR4 OR2T16 PTGER4 OR10AG83 OR56B42B OR4F13 OR4C10G A0AAA9T2J4 F1N7L2 A0ABI0NW30 OR2T54 OR2T62
OR4H12 LOC530472 OR2L3 GLP1R GPR37 OR52N2 OR4B1H OR4L16 OR10R3E P2RY1 OPRK1 OR2H1D OR6C2F OR6C35 OR4D32 LOC100337081 OR6C1 CYSLTR1 OR7A118 GPR139 A0ABI0NX41 OR4F58B OR4A2C CCR7 OR8G5
OR14J1 ADGRG5 CAV2 OR6M2C TAS2R4 OR8S15 GNAQ DRD3 OR56B2E OR8B1AN OR1F1C OR51A3 OR5D18 OR6B18 OR1AB2 OR4K5 OR52B4L OR2AG1E DRD4 GPR21 LOC104972581 OR11J6 OR1I4 OR2AE1 OR5M3
TACR3 FFAR3 T2R10C OR2A7 DRD2 OR6C202 OR1P1 GPR162 OR5M13D OR7A10B OR2H18 OR8S1 OR5V1 CCKAR OR1K1 A0AAA9S609 OR13C11 OR4L19 OR6C304 A0ABI0NK42 OR2T60 PTH1R OPRL1 ADCYAP1R1 OR4D2B
OR7A83 OR3A2C OR4C10 OR52A1C OR8H14 OR51A57 OR5H36 LOC785236 OR2B2D OR52S20 OR9R3 LOC789275 OR4A2I GABRB1 OR2T2 OR6AA1 OR10A5 OR52E3 OR2G7B OR52J1 OR2B7B OR4D9 OR52AB9 OR51L1B A0AAA9RY16
CCR3 OR12D20 LOC132342092 OR1L20 OR56B42 OR2W53 OR1J4 GHRHR OR1AH6 OR2B7 OR9A16 OR13C2 OR6C76 OR52A1F TM2D2 HTR1B OR6C3 OR1M1 OR12D2G OR10D1M OR2M10 OR2C3B OR4X2 OR7E203 APOE
OR12D3 BOSTAUV1R418 OR6C264 OR4E2 ADGRA1 OR8K61 OR9S36B GPR26 ADGRF1 OR2T3B ADORA3 OR4K36 OR4C27 OR52AE11 OR2T55 OR2G1 OR2AG2 OR10AG65 TAS1R3 OR6M7 OR1L4 OR9K2I OR56A3G GNA14 HTR1F
OPN5 A0AAA9T9L6 OR1L22 OR6M2 OR4C3 OR1N2 OR9K2H OR1D3 S1PR4 GHSR OR7A107 OR2J3B OR13C7L A0ABI0NMB5 OR10AL42 OR4F71 OR2W6 OR1J33 OR52J3D GPR119 OR4D31 E1BCD7 OR10H4I PTH2R OR1F1E
OR6C5H OR8S10 OR8B1T OR8B72 OR1E2B GPR82 OR7A88 P2RY13 OR5AC31 OR2A62 OR2L2B F1N263 OR52B3 NPFFR2 CHRM4 OR56B2C OR6E1C A0ABI0NP73 NPFFR1 CYSLTR2 OR3A10 OR10X1 OR5W2B GNAO1 OR2G28
GPRC5C BOTA-T2R10B CXCR6 F1MEC4 OR12D18 OR51H1 ADGRF2 OR4D5 OR51R1 OR2A13 OR5AE4 ADRA1B OR5W39 OR13C8 A0A3Q1LNF5 HRH2 OR1AE1 OR13P2 OR2J3 OR1J4F E1BL28 OR4D2F OR6D16 OR2G6 OR4G18
OR9G4 OR12K5 OR8S8 F1MT34 OR2D2 OR5AK7 OR11G9 OR6V1 OR2T3C OR4A47R OR9S41 OR2G3 OXGR1 OR7A87 OR11A12 OR8G5B OR2C1 OR7A78 OR7G8 OR9A15 OR3A2 OR10A7 GLP2R OR52B4 OR11J13
ADGRG6 OR13D2C OR4Q2 OR2T4 TAS2R1 OR11H4 OR9G4D OR4K13 OR4F15 OR51A42 A0A3Q1LY11 OR5P1D OR6C69G TBXA2R OR1N1 OR7G47 OR2P2 OR5W27 LOC100336507 OR9K1 OR10X1D CHRM3 OR1L8D A0AAA9RXA1 OR52A24
OR10AB6 OR13C7 MC5R OR51F23 OR4F14H ACKR3 OR1S8 OR1A1 OR7A119 OR11H6 OR5P76B OR8K56 OR4G2 TMEM145 OR2T26 T2R12 OR2B37 OR13L12 OR7G51 LTB4R2 OR2N1O GPR173 OR5H13 OR1J4C OR9S33
OR6S1 OR4D2 OR9S40 OR9K2F OR6C1S OR9S15 LOC613867 OR10H1I OR5P1 OR8G3D OR7E200 OR52I11 SSTR5 OR5AU1 ADGRB2 OR7H3 GPR55 OR6C5 GRM2 NMUR1 OR10U1 OR6Z9 MC2R LOC615902 OR9M6
OR51L1C OR10AA1C OR2AV11 SCN11A A0ABI0NZT2 OR52E15 LOC785080 OR52Z1 OR9S42 OR4C1L A0ABI0P114 OR10G9G TAS2R46 OR7G50 OR5P6 OR13J1C OR4K1 OR8B1AK OR5A1 RIC8B OR5K20 GNAL ADRB3 OR52E2 AREG
RAPGEF4 OR52E1 OR2T27 OR7C71 OR51V1 OR52J3 OR5AC26 OR6C1Q TAS1R1 OR11J4 GPR180 OR5V1C OR51T1 OR11G2C OR2C3 OR4N2C OR10AG75 OR5B144 A0AAA9T087 OR52AB2 OR7G7 OR2F2B GPRC6A OR1L21 OR10A5G
OR2AV1 OR1B1 OR10H2B A0AAA9TJH7 OR51L22 OR5AS1 OR2J1 TACR1 DRD1 OR1E1F OR4F73 OR6C1R OR10P25 OR52AD1 OR11H12B GPR68 OR13D2 OR2Z2 OR1L8C A0ABI0NRX9 OR4C1F OR5P4 ACKR2 OR9S37 KCTD8
EDNRA A0A3Q1LYS1 OR7A91 CRHR2 OR51A49 OR2Z1 GPER1 OR10G1C HTR5B ADGRG1 DRD5 OR52I1B OR2V2D OR52AB10 OR7G46 S1PR2 OR52U1D GPR84 OR4A2 OR52S27 OR5BJ2 HCRTR2 PTGDR OR4G9 OR2D4
OR5B140 OR56A9 OR2V2 OR51L4 OR51F5C OR2B8M OR51F1B OR10V1 OR5M10 GALR3 OR51G4 OR2A14 OR10T2 OR4A2H ADGRF3 OR9A2 OR13C2D OR2B3 OR52E58 OR5B145 LOC521350 OR1L1 A0ABI0NKX0 OR8S27 ACKR4
TAS2R10 OR2AJ9 OR7C2 OR51V1B OR2B4 OR5H29 MTNR1A LOC782957 OR2T3 GPRC5A OR6P1 OR7A85 OR10J5 OR51M1 OR5K19 NPY1R GRM6 OR1L8F GNAS GPR65 OR1J31 OR6C288 HTR6 NPBWR1 NPY2R
OR9K1B OR6C277 CHRM2 OR51P1 ADRA1D OR2AD1 GABBR2 OR51AC4 GALR1 OR6A2 OR52H9 OR5P1G OR10AL40 OR2AH1 OR13F1 OR2L3C OR6N2 OR52S23 OR5H33 OR4K15 S1PR5 OR52L2 GPR37L1 GPR146 A0ABI0P0R9
OR2A67 OR2B8K OR2K2 BOSTAUV1R414 OR5D14 ADRA1A OR5G34 OR2Y1 OR2T11 GNG4 OR8G3E OR6C280 TAS2R38 OR10A5L OR4F70 OR6K4 OR10H4T CELSR3 NPY4R OR9S39 OR2T1 UTS2R OR51K2 OR52R1E OR9A17
OR7C19 A0AAA9T1Q4 TAS2R16 OR10AB2 OR1AH3 SCTR OR10K1 OR52N1C OR7A92 LHCGR E1BEP1 OR52N4I OR13C7C OR51V22 OR1J4D OR12D21 GPR101 LOC112443512 ADGRA2 OR10AG1 OR4F14G GPR62 OR9S43 LOC112442216 OR1J26
GPR160 GPRC5B OR5AR1 OR2T29 OR1E1H OR2T13 OR2B11 OR2Z11 OR4D2D APLNR RXFP1 T2R65A A0A3Q1MD42 OR5K21 OR10W4 OR1L8H A0A3Q1N7Q7 OR10D4 OR2A70 OR2A66 OR2U5 OPRD1 OR10AL41 OR9S43B GIPR
OR1L8E OR10AI1 OR51F4 OR3A1 OR52L1 HTR7 OR1J4E OR2AV13 OR10G6 PIK3R6 OR5D77 OR12D2 OR2AK3 OR2AT2C TAS2R60 GRM1 MC3R OR4F67B OR4X5 OR52A1E OR8A1G GPR39 ADRB1 A0ABI0NV26 OR51F1
ADORA2A OR5P3 OR4C1 OR6C2 OR13J1B OR52B2 CCKBR PTGER3 OR2AT2B GNA13 RXFP2 OR51Q1 FFAR4 OR1J4B OR2W1 OPRM1 A0AAA9SBU1 OR4C180 OR4F1D A0A3Q1ML22 OR2T61 OR4C1J OR7A90 GPR6 OR5P1C
ADGRG7 TAS2R7 OR3A2B OR2G27 GPR33 GCGR OR5P86 GPBAR1 OR10P1 OR2D3G INPP5K OR5W2 OR6K6 CELSR1 CNR2 CXCR1 OR5H28 PTGIR OR2H1 GNAI2 A0AAA9TS10 LOC100299045 OR2B28 OR1L6C OR4A47V
OR10H4 OR10J1 OR52S6 OR52AE12 NMUR2 TSHR HTR2A A0ABI0NS86 OR2T22 OR5T1 OR4D1B OR9S30 OR5M11 OR10D5 OR51V21 OR2N1 RGS6 GPR83 OR6C4C OR52E18 NPBWR2 OR56A4E S1PR1 CMKLR2 TAS2R8
ADGRL3 OR52N2G GALR2 GPR61 OR3A4 OR52N4 GNAT2 GNAT3 NTSR2 OR51A42B

Genes annotated directly: involved in, IEA; IBA (174):
A0A3Q1LKK6, A0A3Q1MDN7, A0A3Q1MJG2, A0A3Q1N6T6, A0A3Q1N9C3, ACKR5, ADGRB1, ADGRB3, ADGRD2, ADGRE1, ADGRE3, ADGRE4, ADGRE5, ADGRG2, ADGRG3, ADORA1, AGTR2, ARHGEF11, ARHGEF12, AVPR1A, AVPR1B, AVPR2, BDKRB2, BRS3, F1MG33,
F1MIP2, F1MNY9, F2RL1, F2RL2, F2RL3, G3N168, G5E6E0, G5E6G0, GNG11, GNG12, GNG13, GNG14, GNG3, GNG5, GNG7, GNG8, GNGT1, GNGT2, GNRHR, GPR141, GPR143, GPR15, GPR151, GPR152, GPR174,
GPR18, GPR19, GPR22, GPR25, GPR31, GPR34, GPR50, GPR52, GPR63, GPR75, GPR79, GPR87, GPR88, GRPR, LOC100300051, LOC100337044, LOC101908107, LOC107131239, LOC507247, LOC511136, LOC516101, LOC615640, MAS1, MLNR, MRGPRX,
MTNR1B, NMBR, OPN1LW, OPN1SW, OR4C146, OR4C160, OR4C174, OR4C175, OR5AK30, OR5AK31, OR5AK6, OR5AZ2, OR5B12, OR5B12C, OR5B141, OR5B143, OR5B146, OR5B24, OR5D18K, OR5D65, OR5I1, OR5L1C, OR5L20, OR5M10C, OR5M5,
OR5T1B, OR5T2, OR5W1, OR5W26, OR8A1, OR8A1C, OR8A1E, OR8A1F, OR8AR1, OR8B1, OR8B12, OR8B1AU, OR8B1Q, OR8B1S, OR8B1U, OR8B3, OR8B4, OR8B60, OR8B69, OR8B8, OR8B9, OR8B9C, OR8C26, OR8C26B, OR8C7,
OR8D2, OR8D4, OR8D6, OR8G3, OR8G3M, OR8G47, OR8H13, OR8I2, OR8J15, OR8J16, OR8J17, OR8J19, OR8J2E, OR8J3, OR8J3F, OR8K1, OR8K1B, OR8K3B, OR8K5, OR8K60, OR8K63, OR8K64, OR8U9, OR9I17, OR9I2,
OR9Q6, OXTR, P2RY10, P2RY11, P2RY14, P2RY2, P2RY4, P2RY6, PROKR1, PROKR2, PTAFR, QRFPR, RGR, RGS11, RGS7, RHO, RRH, SUCNR1, TAAR1, TAAR2, TAAR3, TAAR5, TAAR6, TAAR9

Genes annotated directly: involved in, IEA; ISS (8):
ADGRD1, CASR, CMKLR1, CXCR3, F2R, FSHR, GNAI1, GPR158

Genes annotated directly: involved in, ISS; IEA (4):
CCL5, CXCL10, FSHB, RGS16

Further genes annotated to more specific terms (170):
FBN1, ADCY4, ANXA1, SORL1, SPHK2, VASP, PTK2B, LOC505773, DGKE, AHCYL1, PLEK, ADCY5, ORAI1, ACKR1, PTH2, WNT5A, WNK1, ADISSP, CCL2, ZDHHC21, ANO1, ITPR3, GPHA2, INSL3, FYN,
SCT, JAK2, IQGAP2, HCRT, CCL8, PRKAR2B, LOC616364, SH2B3, AKT1, DGKG, DGKB, EDN2, GPR149, PRKACB, CCL11, AKAP12, GAL, RBM15, PRKACA, CCL21, PNOC, PRKAR2A, AGT, PRKCG, PRKCB,
SST, P80343, QRFP, LMBRD2, PLCB4, AGTRAP, A0A3Q1MPC7, PALM, GRP, SLC1A1, RGS10, NTS, PENK, RAMP3, CDK5R1, A0AAA9S9T4, TFF2, LOC504773, ADCY8, HOMER3, GRIK3, TAC1, XCL2, RELA, PYY,
CXCL17, TRPM1, WBP1L, RAP1B, CCL26, CCL3, DGKK, CXCL9, RAC1, NPPA, DGKD, IAPP, ADCY7, CIB1, ALOX15B, ACE, NPS, LOC100297044, A0AAA9TJD5, ESR1, BCAR1, PRKAR1A, CRH, VPS54, PLCB2,
PTHLH, RASGRP4, DGKH, UCN3, PLCH2, ACTN2, A0AAF6YH10, GIP, PPY, TGM2, GCG, CCL4, ADCY6, PIK3CB, NPPB, PYY2, APLN, PDYN, SELE, SMO, KCNQ1, ADCY1, SIX1, VIP, SCG5,
PIK3CG, BCAR3, ADM, DGKA, AKAP5, CORT, NMB, CA2, LHB, LYN, AGRP, HOMER2, ARRB2, PF4, DGKZ, CXCL11, APELA, PRKD3, UCN2, NPVF, ITPR2, CAMK2A, GLRB, ENTREP1, FOXC1,
ADCY9, ARHGEF1, HOMER1, RAP1A, SRC, NPFF, PSAP, GLRA1, TAC3, LOC508666, DGKI, ADCYAP1, RAMP2, LOC407218, MPL, ITPR1, OXSR1, PDE6C, HPGD, THPO

GO term: G protein-coupled receptor signaling pathway
The series of molecular signals initiated by a ligand binding to its receptor, in which the activated receptor promotes the exchange of GDP for GTP on the alpha-subunit of an associated heterotrimeric G-protein complex. The GTP-bound activated alpha-G-protein then dissociates from the beta- and gamma-subunits to further transmit the signal within the cell. The pathway begins with receptor-ligand interaction, and ends with regulation of a downstream cellular process. The pathway can start from the plasma membrane, Golgi or nuclear membrane.
Identifier: GO:0007186
Synonyms: G protein coupled receptor protein signaling pathway; G protein coupled receptor protein signalling pathway; G-protein coupled receptor protein signal transduction; G-protein coupled receptor protein signaling pathway; G-protein coupled receptor signalling pathway; G-protein-coupled receptor protein signalling pathway
Parent terms: is a signal transduction
Child terms with annotated genes: sphingosine-1-phosphate receptor signaling pathway (11); G protein-coupled receptor signaling pathway, coupled to cyclic nucleotide second messenger (21); adenylate cyclase-modulating G protein-coupled receptor signaling pathway (183); phospholipase C-activating G protein-coupled receptor signaling pathway (86); G protein-coupled dopamine receptor signaling pathway (17); G protein-coupled acetylcholine receptor signaling pathway (14); G protein-coupled glutamate receptor signaling pathway (15); tachykinin receptor signaling pathway (7); neuropeptide signaling pathway (78); G protein-coupled opsin signaling pathway (4); phospholipase C-inhibiting G protein-coupled receptor signaling pathway (1); phospholipase D-activating G protein-coupled receptor signaling pathway (1); bombesin receptor signaling pathway (2); G protein-coupled purinergic receptor signaling pathway (4); G protein-coupled opioid receptor signaling pathway (7); angiotensin-activated signaling pathway (11); somatostatin receptor signaling pathway (5); cannabinoid signaling pathway (4); cholecystokinin signaling pathway (2); gastric inhibitory peptide signaling pathway (2); thromboxane A2 signaling pathway (1); thyroid-stimulating hormone signaling pathway (1); follicle-stimulating hormone signaling pathway (2); luteinizing hormone signaling pathway (2); apelin receptor signaling pathway (2); leukotriene signaling pathway (5); chemokine-mediated signaling pathway (63); thrombin-activated receptor signaling pathway (9); adrenergic receptor signaling pathway (21); endothelin receptor signaling pathway (10); G protein-coupled receptor signaling pathway involved in heart process (1); calcitonin family receptor signaling pathway (6); G protein-coupled serotonin receptor signaling pathway (18); Rho-activating G protein-coupled receptor signaling pathway (5)
